# Mitochondrial Outer Membrane Translocase Complex (GO:0005742)

Organism: Homo sapiens
Source: Enrichr library GO Cellular Component 2026
Set type: genes annotated to a Gene Ontology cellular component
Resource: http://www.geneontology.org/

Genes (22):
APOO, APOOL, CHCHD3, CHCHD6, HSPA9, IMMT, MICOS10, MICOS13, MTX1, MTX2, MTX3, MUL1, SAMM50, TOMM20, TOMM20L, TOMM22, TOMM40, TOMM40L, TOMM5, TOMM7, TOMM70, TRABD
